TRMU (Homo sapiens): relations recorded in curated interaction databases

TRMU interacts with ACAD10 (BioGRID) [PMID 33961781]; ACSF2 (BioGRID) [PMID 33961781]; ANKRD40 (BioGRID) [PMID 33961781]; BCKDHA (BioGRID) [PMID 33961781]; BCKDK (BioGRID) [PMID 33961781]; CARTPT (BioGRID) [PMID 33961781]; CDK7 (BioGRID) [PMID 33961781]; CEP97 (BioGRID) [PMID 33961781]; CLPB (BioGRID) [PMID 33961781]; COQ4 (BioGRID) [PMID 33961781]; CPS1 (BioGRID) [PMID 33961781]; CRAT (BioGRID) [PMID 33961781]; DARS2 (BioGRID) [PMID 33961781]; ESRP2 (BioGRID) [PMID 33961781]; FAM219B (IntAct/BioGRID) [PMID 26186194, 28514442, 33961781]; FAT3 (BioGRID) [PMID 33961781]; FCSK (BioGRID) [PMID 33961781]; GPSM3 (BioGRID) [PMID 33961781]; HAX1 (BioGRID) [PMID 33961781]; HELZ (BioGRID) [PMID 33961781]; HERC1 (BioGRID) [PMID 33961781]; HOXC10 (IntAct/BioGRID) [PMID 28514442, 33961781]; HPS3 (BioGRID) [PMID 33961781]; HSPA1L (BioGRID) [PMID 33961781]; HSPA2 (BioGRID) [PMID 33961781].
TRMU interacts with HSPA8 (BioGRID) [PMID 33961781]; HSPD1 (IntAct/BioGRID) [PMID 28514442, 33961781]; IFT140 (BioGRID) [PMID 33961781]; IFT56 (BioGRID) [PMID 33961781]; IL1R2 (IntAct/BioGRID) [PMID 28514442, 33961781]; IQGAP3 (BioGRID) [PMID 33961781]; KCMF1 (BioGRID) [PMID 33961781]; LARS2 (BioGRID) [PMID 33961781]; LONP1 (BioGRID) [PMID 33961781]; MBL2 (BioGRID) [PMID 33961781]; MCCC1 (BioGRID) [PMID 33961781]; MCM3AP (BioGRID) [PMID 33961781]; MTA3 (IntAct) [PMID 26028330]; MTPAP (BioGRID) [PMID 33961781]; NARS2 (BioGRID) [PMID 33961781]; NSUN4 (BioGRID) [PMID 33961781]; OBI1 (BioGRID) [PMID 33961781]; PASK (BioGRID) [PMID 33961781]; PEX6 (BioGRID) [PMID 33961781]; PI4K2B (BioGRID) [PMID 33961781]; PLEKHA4 (BioGRID) [PMID 31091453]; POLG (BioGRID) [PMID 33961781]; PPOX (BioGRID) [PMID 33961781]; PRAME (BioGRID) [PMID 33961781]; PRKAA1 (BioGRID) [PMID 33961781].
TRMU interacts with PRKN (BioGRID) [PMID 35256949, 35509820]; PSME3IP1 (BioGRID) [PMID 33961781]; PSMG3 (BioGRID) [PMID 33961781]; PSMG4 (BioGRID) [PMID 33961781]; QRICH1 (BioGRID) [PMID 33961781]; RAF1 (BioGRID) [PMID 36244648]; RAP2A (BioGRID) [PMID 33961781]; RICTOR (BioGRID) [PMID 33961781]; RLIM (BioGRID) [PMID 33961781]; RSAD1 (BioGRID) [PMID 33961781]; RUVBL1 (BioGRID) [PMID 33961781]; SARDH (BioGRID) [PMID 33961781]; SMOC1 (BioGRID) [PMID 33961781]; STIP1 (BioGRID) [PMID 33961781]; STYX (BioGRID) [PMID 33961781]; TAF6L (BioGRID) [PMID 33961781]; TANGO6 (BioGRID) [PMID 33961781]; TARS2 (BioGRID) [PMID 33961781]; TATDN1 (BioGRID) [PMID 33961781]; TCF7L2 (BioGRID) [PMID 33961781]; THUMPD3 (IntAct/BioGRID) [PMID 28514442, 33961781]; TMLHE (BioGRID) [PMID 33961781]; TRIM32 (BioGRID) [PMID 33961781]; TRIM67 (BioGRID) [PMID 36215168]; TUBA1A (BioGRID) [PMID 33961781].
TRMU interacts with TUBA1C (BioGRID) [PMID 33961781]; TUBB (BioGRID) [PMID 33961781]; VPS33A (BioGRID) [PMID 33961781]; VPS41 (BioGRID) [PMID 33961781]; WDR59 (BioGRID) [PMID 33961781]; WDTC1 (BioGRID) [PMID 33961781]; YBEY (IntAct/BioGRID) [PMID 28514442, 33961781]; ZNF185 (BioGRID) [PMID 33961781]; ZNG1C (BioGRID) [PMID 33961781].